# GOBP_STRIATED_MUSCLE_CONTRACTION

Organism: Mus musculus
Source: MSigDB 2026.2.Mm, GO biological process

striated muscle contraction

Members (241):
Bin1, Cacna1c, Nr4a1, Gpd1l, Ryr2, Met, Stac, Mylk2, Kcnj8, Rpl7, Rpl23, Uba52, Myl1, Rrad, Dsc2, Stc1, Rpl10, Myh3, Rpl5, Rpl12, Kcnn2, Prkd1, Lmod3, Nup155, Gsto1,
Scn4a, Rpl8, Nedd4l, Rpl3l, Snta1, Tnni3k, Tnni1, Hsp90aa1, Tnnt3, Tnnt1, Rgs2, Tcap, Bmp10, Myh7, Ctnna3, Hcn4, Grk2, Scn3b, Rpl13, Ank2, Rpl31, Akap6, Psen2, Eef2, Gstm7,
Stac3, Gsn, Akap9, Rpl27, Fgf13, Atp1a3, Atp8a2, Rpl19, Pln, Csrp3, Gata4, Dmd, Kcna5, Myl4, Vps54, Chga, Myh6, Chrnb1, Pik3ca, Jup, Hdac4, Cacna2d1, Chrna1, Kcne5, Klk1b1,
Myh8, Scn1b, Agrn, Fxyd1, Rpl34, Scn1a, Pkp2, 3425401B19Rik, Atp1a1, Myh7b, Rplp1, Rpl10a, Tnnt2, Tnnc2, Fkbp1b, Calm3, Casq2, Grcc10, Ryr3, Camk2d, Rpl36, Tnnc1, Pde4d, Cacnb2, Srsf1,
Adcy10, Cxcr4, Smtn, Rpl14, Rpl30, Gaa, Rpl41, Stac2, Casq1, Dsp, Gja5, Selenon, Rpl23a, Adrb3, Kcne3, Slc8a3, Nos1, Sri, Adrb2, Smad7, Rpl21, Large1, Rpl29, Fkbp1a, Sgcd,
Adora1, Atp2a2, Ehd3, Atp2a1, Rpl26, Cacna1d, Rpl6, Jsrp1, Zc3h12a, Cav3, Rpl13a, Rpl17, Ace2, Actc1, Rplp0, Pde5a, Rpl18a, Cacna1s, Rangrf, Trpv4, Rpl37a, Rem1, Ppp1r13l, Chrne, Pgam2,
Scn10a, Nppa, Ccn2, Rpl35a, Cav1, Kcnj2, Mb, Atp1b1, Smad5, Atp1a2, Tnni2, Rpl24, Aldoa, Actn3, Ttn, Kcnh2, Dlg1, Map2k3, Rpl35, Rplp2, Calm1, Tpm1, Synm, Uty, Dmpk,
Ccdc78, Mybpc1, Ddit3, Trpm4, Rpl4, Tnni3, Ucn, Adra1a, Kbtbd13, Rpl28, Flna, Chrnd, Cacna1h, Rpl9, Rpl32, Nkx2-5, Kcnj5, Kcne4, Car3, P2rx4, Sumo1, Mtor, Map2k6, Rpl37, Rpl38,
Kcne2, Kcnq1, Scn5a, Scn4b, Chrng, Mir448, Pde4b, Adra1b, Rpl15, Scn2b, Myh14, Gnas, Slc9a1, Kcnd3, Myl2, Adgrd1, Ark2n, Kcne1, Rpl18, Rpl36a, Dsg2, Rpl11, Abcc9, Myl3, Vegfb,
Calm2, Mybpc3, Arg2, Rnf207, Rpl39, Rcsd1, Tmem38a, Ryr1, Adrb1, Rpl7a, Rpl27a, Slc8a1, Tmem38b, Homer1, Strit1, Zfas1

Exact source: GO:0006941
